# MP:0003105 abnormal heart atrium morphology

Organism: Mus musculus
Source: Enrichr library MGI Mammalian Phenotype 2017
Set type: genes associated with a phenotype

Genes (30):
Erbb2, Pkp2, Myh6, Kifap3, Dlc1, Isl1, Dnah11, Nkx2-5, RNR2, Xiap, Ate1, Tbx5, Zfpm2, Dll4, Slc8a1, Lats2, Heg1, Sos1, Map3k3, Plxnd1, Gata4, Kidins220, Tie1, Zmiz1, Cited2,
Jup, Vac14, Th, Fig4, Ift27
